purine deoxyribonucleoside triphosphate catabolic process
Canis lupus familiaris, Gene Ontology annotations

The chemical reactions and pathways resulting in the breakdown of purine deoxyribonucleoside triphosphate, a compound consisting of a purine base linked to a deoxyribose sugar esterified with triphosphate on the sugar.

Identifier: GO:0009217
Synonyms: purine deoxyribonucleoside triphosphate breakdown; purine deoxyribonucleoside triphosphate catabolism; purine deoxyribonucleoside triphosphate degradation
Parent terms: is a purine nucleoside triphosphate catabolic process; is a purine deoxyribonucleoside triphosphate metabolic process
Child terms with annotated genes: dGTP catabolic process (2); dATP catabolic process (1)
Aspect: biological process
Evidence codes: IEA electronic annotation

Genes annotated directly (1):
- NUDT15 (nudix hydrolase 15): involved in, IEA

Further genes annotated to more specific terms (1):
- SAMHD1 (SAM and HD domain containing deoxynucleoside triphosphate triphosphohydrolase 1)
